Organism: Homo sapiens
Source: miEAA, NPInter precursor

microRNAs (1):
hsa-mir-210

microRNA set: hsa-miR-4269
